Organism: Homo sapiens
Source: DisGeNET, all sources
Class: Finding

Score 0.1 to 0.3 (6):
CAD, KCNN4, SC5D, CRIPT, STEAP3, MPIG6B

Disease: Anisopoikilocytosis
UMLS: C2675920
